microRNA set: ADAP1
Species: Homo sapiens
Database: miEAA, miRTarBase mature

microRNAs (10):
hsa-miR-224-5p hsa-miR-3614-5p hsa-miR-4679 hsa-miR-4687-3p hsa-miR-5680 hsa-miR-647 hsa-miR-6500-3p hsa-miR-6842-3p hsa-miR-7974 hsa-miR-8070
